regulation of the force of heart contraction
Homo sapiens, Gene Ontology annotations

Any process that modulates the extent of heart contraction, changing the force with which blood is propelled.

Identifier: GO:0002026
Synonyms: cardiac inotropy; heart inotropy
Parent terms: is a regulation of heart contraction; is a regulation of biological quality
Child terms with annotated genes: regulation of the force of heart contraction by chemical signal (2); regulation of the force of heart contraction by cardiac conduction (1); positive regulation of the force of heart contraction (5); negative regulation of the force of heart contraction (1)
Aspect: biological process
Evidence codes: IBA biological aspect of ancestor; IC inferred by curator; IDA direct assay; IEA electronic annotation; IMP mutant phenotype; ISS sequence or structural similarity; TAS traceable author statement

Genes annotated directly (14):
- MYH7 (myosin heavy chain 7): involved in, IDA PMID:15621050
- MYH6 (myosin heavy chain 6): involved in, IDA PMID:15621050; ISS
- GRK2 (G protein-coupled receptor kinase 2): involved in, IBA
- MYL2 (myosin light chain 2): involved in, ISS
- MYL3 (myosin light chain 3): involved in, IMP PMID:16675844
- MYL4 (myosin light chain 4): involved in, IMP PMID:16675844
- ATP1A2 (ATPase Na+/K+ transporting subunit alpha 2): acts upstream of or within, ISS
- SLC8A1 (solute carrier family 8 member A1): involved in, IC PMID:19481548; ISS; IBA
- CHGA (chromogranin A): involved in, ISS
- PLN (phospholamban): involved in, IC PMID:19708671
- SLC9A1 (solute carrier family 9 member A1): involved in, IEA
- CAMK2D (calcium/calmodulin dependent protein kinase II delta): involved in, TAS PMID:23283722
- GLRX3 (glutaredoxin 3): involved in, ISS; ISS PMID:18258855
- CSRP3 (cysteine and glycine rich protein 3): involved in, ISS (occurs in cardiac muscle cell)

Further genes annotated to more specific terms (4):
ATP2B4, RYR2, EDN2, NOS1
